# glycerol-3-phosphate dehydrogenase [NAD(P)+] activity

Organism: Xenopus tropicalis
Source: Gene Ontology annotations
Aspect: molecular function
Evidence codes: IBA biological aspect of ancestor

Catalysis of the reaction: sn-glycerol 3-phosphate + NAD(P)+ = glycerone phosphate + NAD(P)H + H+.

Genes annotated directly (2):
- gpd1 (glycerol-3-phosphate dehydrogenase 1): enables, IBA
- LOC101732858 (glycerol-3-phosphate dehydrogenase [NAD(+)], cytoplasmic): enables, IBA

Shown not to apply (1):
- gpd1l (glycerol-3-phosphate dehydrogenase 1 like): enables, IBA

Identifier: GO:0047952
Synonyms: glycerol phosphate dehydrogenase (nicotinamide adenine dinucleotide (phosphate)) activity; glycerol-3-phosphate dehydrogenase (NAD(P)+) activity
Parent terms: is a oxidoreductase activity, acting on the CH-OH group of donors, NAD or NADP as acceptor
Child terms with annotated genes: glycerol-3-phosphate dehydrogenase (NAD+) activity (2)
